Curated Gene Ontology annotations of one organism
Evidence codes: ISS sequence or structural similarity

mitochondrial inner membrane (cellular component, GO:0005743)
- MT-ND3 (NADH-ubiquinone oxidoreductase chain 3): located in, ISS

mitochondrial electron transport, NADH to ubiquinone (biological process, GO:0006120)
- MT-ND3: involved in, ISS

NADH dehydrogenase (ubiquinone) activity (molecular function, GO:0008137)
- MT-ND3: enables, ISS

Organism: Necromys lactens
